# Oral squamous cell carcinoma

Organism: Homo sapiens
Source: miEAA, MNDR precursor

microRNAs (106):
hsa-mir-503 hsa-mir-375 hsa-mir-302a hsa-mir-506 hsa-mir-196b hsa-mir-1294 hsa-mir-27a hsa-let-7a-3 hsa-mir-31 hsa-mir-302c hsa-mir-29b-1 hsa-mir-27b hsa-mir-148b hsa-mir-206 hsa-mir-138-2 hsa-mir-9-2 hsa-mir-340 hsa-mir-146b hsa-mir-302b hsa-mir-632 hsa-mir-199a-1 hsa-mir-23a hsa-mir-199a-2 hsa-mir-139 hsa-mir-367
hsa-mir-23b hsa-mir-34c hsa-mir-370 hsa-mir-9-3 hsa-mir-203a hsa-mir-646 hsa-mir-186 hsa-mir-223 hsa-mir-140 hsa-mir-373 hsa-mir-215 hsa-mir-668 hsa-let-7a-2 hsa-let-7g hsa-mir-410 hsa-mir-1-1 hsa-let-7c hsa-mir-96 hsa-mir-433 hsa-mir-9-1 hsa-mir-132 hsa-mir-32 hsa-mir-145 hsa-mir-126 hsa-mir-98
hsa-mir-10a hsa-mir-144 hsa-mir-330 hsa-mir-199b hsa-mir-16-1 hsa-mir-143 hsa-mir-34b hsa-mir-222 hsa-mir-204 hsa-mir-297 hsa-mir-92b hsa-mir-26b hsa-mir-20a hsa-mir-221 hsa-mir-216a hsa-mir-187 hsa-mir-26a-1 hsa-mir-30e hsa-mir-100 hsa-mir-29a hsa-mir-1297 hsa-mir-34a hsa-mir-136 hsa-mir-193a hsa-mir-342
hsa-mir-196a-1 hsa-mir-331 hsa-mir-95 hsa-mir-138-1 hsa-mir-137 hsa-let-7a-1 hsa-mir-148a hsa-let-7e hsa-mir-30d hsa-mir-877 hsa-let-7d hsa-mir-497 hsa-mir-296 hsa-mir-1271 hsa-mir-146a hsa-mir-372 hsa-mir-1250 hsa-mir-188 hsa-mir-338 hsa-mir-224 hsa-mir-197 hsa-mir-200c hsa-mir-22 hsa-mir-429 hsa-mir-21
hsa-mir-337 hsa-mir-377 hsa-mir-345 hsa-mir-200b hsa-mir-155 hsa-mir-208b
